hsa-miR-3689e
Homo sapiens, Harmonizome dataset TargetScan Predicted Conserved microRNA Targets

Link: http://www.targetscan.org/cgi-bin/targetscan/vert_70/targetscan.cgi?mirg=hsa-miR-3689e
Set type: microRNA
Association: target gene-microRNA associations predicted using conserved miRNA seed sequences
Measurement: association by computational motif search

Genes (156):
NLGN4X, NLGN4Y, TMEFF2, TWF1, ITM2B, TMBIM1, PRPF40A, B3GALNT2, ACSL6, POLK, PALS2, DIP2A, SKAP2, CILK1, SLC6A8, OSBPL6, HOXB9, PITX2, TET3, MICU1, KCNIP4, TRPS1, ZCCHC8, ANXA7, SAP30L,
MIMS1, RPS6KA3, ERC1, CYB5B, RBFOX1, CREB5, ARNT, SLC24A2, GRIA1, SALL1, SLITRK3, TSHZ2, SMARCE1, GALNT7, VSTM2A, FZD2, UBE2H, OPCML, GFPT1, IREB2, IRF2BP2, MIER1, CUX1, DBN1, DIDO1,
PTCH1, IER5L, PCDH10, PPFIA1, MED13, MPRIP, NLGN1, TIMP3, FNDC3A, PMP2, TNRC6B, NSFL1C, APBB1, GPATCH8, PRTG, ESYT2, CALD1, B3GNT9, NSD2, TCF3, SSBP2, PPP1CB, KCNE3, SDHC, WLS,
APBA2, FZD1, NR3C1, SOX7, CYP26B1, DCDC1, SGTB, AFF4, PDCD6IP, FOXP2, CNBP, TRIP11, UNC13C, SYT1, TP53INP1, MYCBP, NOTCH2, CCDC88A, HNRNPU, SATB1, ABI3BP, KBTBD8, TBC1D8B, CDH2, KCNJ3,
GLUD1, RSU1, LMO4, ADGRL4, ZC3H14, AP3D1, RBPMS, SMAD2, PDS5A, TXLNG, FGF14, GPRIN3, SLC30A7, APCDD1L, IFT70A, PPM1K, GPBP1L1, CENPP, SYT4, LRP6, SATB2, NOL4L, DIP2C, ITSN1, YAF2,
DICER1, TMEM260, ZFHX4, CCSER1, PHF21B, MAML3, POLR2F, EIF2S1, LSM14A, ITCH, SAMTOR, EBF1, PDE4D, EXOC5, SHANK2, HYCC2, FOXK2, SPRED1, PHC3, PTGR3, GABRB3, SLC38A1, CBX5, SYNCRIP, CNOT6L,
SNX1, APBB2, RPS6KA6, RUNX1T1, THRB, ATF7
